Organism: Homo sapiens
Source: GenCC gene-disease validity submissions

Genes (1):
- ATM (ATM serine/threonine kinase): supportive (autosomal recessive, Orphanet) PMID:23946315

Disease: ataxia - telangiectasia variant
Identifier: MONDO:0018266
